# Monocyte, Bone marrow, Colorectal Cancer

Organism: Homo sapiens
Source: CellMarker 2.0
Tissue: Bone marrow
Condition: Colorectal Cancer

Marker genes (2):
- CD163 (CD163 molecule): experiment (PMID 35422106)
- CD68 (CD68 molecule): experiment (PMID 35422106)

Cell Ontology: CL:0000576
Papers: Membrane marker selection for segmenting single cell spatial proteomics data. Nature communications 2022 (PMID 35422106)
